GO term: positive regulation of cellular extravasation
Species: Macaca mulatta
Database: Gene Ontology annotations
Description: Any process that activates or increases the frequency, rate, or extent of cellular extravasation.
Identifier: GO:0002693
Synonyms: up regulation of cellular extravasation; up-regulation of cellular extravasation; upregulation of cellular extravasation
Parent terms: is a positive regulation of leukocyte migration; is a regulation of cellular extravasation
Regulates: positively regulates cellular extravasation
Child terms with annotated genes: positive regulation of neutrophil extravasation (5); positive regulation of T cell extravasation (2); positive regulation of monocyte extravasation (2)
Aspect: biological process
Evidence codes: IBA biological aspect of ancestor; IEA electronic annotation

Genes annotated directly (5):
- ADAM8 (ADAM metallopeptidase domain 8): involved in, IBA
- PLVAP (plasmalemma vesicle associated protein): involved in, IBA; IEA
- ICAM1 (intercellular adhesion molecule 1): involved in, IEA
- THY1 (Thy-1 cell surface antigen): involved in, IEA
- LYVE1 (lymphatic vessel endothelial hyaluronan receptor 1): involved in, IEA

Further genes annotated to more specific terms (7):
- CCR2 (C-C motif chemokine receptor 2)
- MDK (midkine)
- FADD (Fas associated via death domain)
- XG (Xg glycoprotein)
- LOC106995376 (CD99 antigen)
- CD99 (CD99 molecule)
- AGER (advanced glycosylation end-product specific receptor)
